GO term: DNA damage response, signal transduction resulting in transcription
Species: Bos taurus
Database: Gene Ontology annotations
Description: A cascade of processes initiated in response to the detection of DNA damage, and resulting in the induction of transcription.
Identifier: GO:0042772
Parent terms: is a signal transduction in response to DNA damage
Aspect: biological process
Evidence codes: IEA electronic annotation; ISS sequence or structural similarity

Genes annotated directly (1):
- MAD2L2 (mitotic arrest deficient 2 like 2): involved in, IEA; ISS
